# GOMF_1_ACYLGLYCEROPHOSPHOETHANOLAMINE_O_ACYLTRANSFERASE_ACTIVITY

Organism: Homo sapiens
Source: MSigDB 2026.2.Hs, GO molecular function

1-acylglycerophosphoethanolamine O-acyltransferase activity

Members (5):
AGPAT5, LPCAT3, MBOAT1, LPCAT4, MBOAT2

Exact source: GO:0106262
